Disease: autosomal dominant primary microcephaly 26
Species: Homo sapiens
Database: Rat Genome Database disease ontology annotations
Description: A primary microcephaly that is characterized by progressive microcephaly beginning at birth and associated with global developmental delay with variably impaired intellectual development and that has material basis in heterozygous mutation in the LMNB1 gene on chromosome 5q23.
Identifier: DOID:0051037
Synonyms: LMNB1-RELATED PRIMARY MICROCEPHALY; MCPH26; MICROCEPHALY 26, PRIMARY, AUTOSOMAL DOMINANT; primary autosomal dominant microcephaly 26
Parent terms: is a autosomal dominant primary microcephaly
Evidence codes: IAGP association of genotype and phenotype

Genes annotated directly (1):
- LMNB1 (lamin B1): IAGP from ClinVar; IAGP from OMIM; IAGP from ClinVar PMID:25741868; 2 more
